regulation of intracellular estrogen receptor signaling pathway
Xenopus laevis, Gene Ontology annotations

Any process that modulates the frequency, rate or extent of the activity of an intracellular estrogen receptor signaling pathway.

Identifier: GO:0033146
Synonyms: regulation of estrogen receptor signalling pathway
Parent terms: is a regulation of intracellular steroid hormone receptor signaling pathway
Regulates: regulates estrogen receptor signaling pathway
Aspect: biological process
Evidence codes: ISS sequence or structural similarity

Genes annotated directly (1):
- carm1.S (coactivator associated arginine methyltransferase 1 S homeolog): acts upstream of or within, ISS
